Organism: Homo sapiens
Source: Enrichr library lncHUB lncRNA Co-Expression
Set type: genes whose expression correlates most with the named gene across public RNA-seq samples
Resource: https://amp.pharm.mssm.edu/lnchub/

Genes (100):
- AGO2 (argonaute RISC catalytic component 2)
- AGO3 (argonaute RISC catalytic component 3)
- ANKAR (ankyrin and armadillo repeat containing)
- ANKRD61 (ankyrin repeat domain 61)
- ARHGAP29 (Rho GTPase activating protein 29)
- ASXL1 (ASXL transcriptional regulator 1)
- BTAF1 (B-TFIID TATA-box binding protein associated factor 1)
- BTBD19 (BTB domain containing 19)
- BTBD7 (BTB domain containing 7)
- CCDC14 (coiled-coil domain containing 14)
- CCNT2 (cyclin T2)
- CDK13 (cyclin dependent kinase 13)
- CPLANE1 (ciliogenesis and planar polarity effector complex subunit 1)
- DMTF1 (cyclin D binding myb like transcription factor 1)
- DNAH14 (dynein axonemal heavy chain 14)
- EBLN2 (endogenous Bornavirus like nucleoprotein 2)
- FNBP4 (formin binding protein 4)
- FNDC3B (fibronectin type III domain containing 3B)
- GCNT7 (glucosaminyl (N-acetyl) transferase family member 7)
- GDAP2 (ganglioside induced differentiation associated protein 2)
- GOLGA6L10 (golgin A6 family like 10)
- GOLGA6L4 (golgin A6 family like 4)
- HIVEP2 (HIVEP zinc finger 2)
- HOOK3 (hook microtubule tethering protein 3)
- INO80D (INO80 complex subunit D)
- INTU (inturned planar cell polarity protein)
- KANSL1L (KAT8 regulatory NSL complex subunit 1 like)
- KHDC4 (KH domain containing 4, pre-mRNA splicing factor)
- KIAA0753 (KIAA0753)
- KMT2E (lysine methyltransferase 2E (inactive))
- KRABD5 (KRAB domain containing 5)
- LAMA5 (laminin subunit alpha 5)
- LAMC1 (laminin subunit gamma 1)
- LDHAL6B (lactate dehydrogenase A like 6B)
- LRIG2 (leucine rich repeats and immunoglobulin like domains 2)
- MAP3K2 (mitogen-activated protein kinase kinase kinase 2)
- MBD5 (methyl-CpG binding domain protein 5)
- MSANTD2 (Myb/SANT DNA binding domain containing 2)
- MTR (5-methyltetrahydrofolate-homocysteine methyltransferase)
- MYSM1 (Myb like, SWIRM and MPN domains 1)
- NBPF15 (NBPF member 15)
- NBPF9 (NBPF member 9)
- NCBP3 (nuclear cap binding subunit 3)
- NFAT5 (nuclear factor of activated T cells 5)
- NHLRC2 (NHL repeat containing 2)
- NPHP3 (nephrocystin 3)
- OCLM
- OTUD3 (OTU deubiquitinase 3)
- PHC3 (polyhomeotic homolog 3)
- PIP5K1A (phosphatidylinositol-4-phosphate 5-kinase type 1 alpha)
- PKN2 (protein kinase N2)
- POGZ (pogo transposable element derived with ZNF domain)
- PRP4K (pre-mRNA processing factor kinase PRP4K)
- PTPN14 (protein tyrosine phosphatase non-receptor type 14)
- RASA2 (RAS p21 protein activator 2)
- RASAL2 (RAS protein activator like 2)
- RBM12B (RNA binding motif protein 12B)
- RBM33 (RNA binding motif protein 33)
- RBMS1 (RNA binding motif single stranded interacting protein 1)
- RC3H1 (ring finger and CCCH-type domains 1)
- RGPD5 (RANBP2 like and GRIP domain containing 5)
- RGPD6 (RANBP2 like and GRIP domain containing 6)
- RGPD8 (RANBP2 like and GRIP domain containing 8)
- RNPC3 (RNA binding region (RNP1, RRM) containing 3)
- SFT2D2 (SFT2 domain containing 2)
- SLC25A36 (solute carrier family 25 member 36)
- SLC60A2 (solute carrier family 60 member 2)
- SNTB2 (syntrophin beta 2)
- SOCS5 (suppressor of cytokine signaling 5)
- SREK1 (splicing regulatory glutamic acid and lysine rich protein 1)
- SRSF11 (serine and arginine rich splicing factor 11)
- TAS2R19 (taste 2 receptor member 19)
- TAS2R20 (taste 2 receptor member 20)
- TEAD1 (TEA domain transcription factor 1)
- TUT4 (terminal uridylyl transferase 4)
- TYW5 (tRNA-yW synthesizing protein 5)
- UBN2 (ubinuclein 2)
- UGGT2 (UDP-glucose glycoprotein glucosyltransferase 2)
- USP34 (ubiquitin specific peptidase 34)
- USP45 (ubiquitin specific peptidase 45)
- VMP1 (vacuole membrane protein 1)
- WDR27 (WD repeat domain 27)
- ZBTB37 (zinc finger and BTB domain containing 37)
- ZC3H11A (zinc finger CCCH-type containing 11A)
- ZFC3H1 (zinc finger C3H1-type containing)
- ZFHX3 (zinc finger homeobox 3)
- ZKSCAN8 (zinc finger with KRAB and SCAN domains 8)
- ZNF124 (zinc finger protein 124)
- ZNF160 (zinc finger protein 160)
- ZNF236 (zinc finger protein 236)
- ZNF248 (zinc finger protein 248)
- ZNF26 (zinc finger protein 26)
- ZNF354B (zinc finger protein 354B)
- ZNF449 (zinc finger protein 449)
- ZNF507 (zinc finger protein 507)
- ZNF514 (zinc finger protein 514)
- ZNF518A (zinc finger protein 518A)
- ZNF644 (zinc finger protein 644)
- ZNF841 (zinc finger protein 841)
- ZRANB2 (zinc finger RANBP2-type containing 2)

Gene list: LAMC1-AS1
